Phenotype: resistance to chemicals: decreased (wiskostatin)
Species: Saccharomyces cerevisiae S288C
Database: Saccharomyces Genome Database phenotype annotations
Parent terms: is a resistance to chemicals: decreased

Genes whose perturbation gives this phenotype (2):
- AIM14 (putative metalloreductase): null, classical genetics, phenotype is rescued by 1.25 mM H2O2 PMID:22586098; null, classical genetics, increased sensitivity relative to wt PMID:33671669
- LAS17 (actin-binding protein LAS17): null, classical genetics, hypersensitivity PMID:33671669
